# purine nucleotide metabolic process

Organism: Gallus gallus
Source: Gene Ontology annotations
Aspect: biological process
Evidence codes: IEA electronic annotation

The chemical reactions and pathways involving a purine nucleotide, a compound consisting of nucleoside (a purine base linked to a deoxyribose or ribose sugar) esterified with a phosphate group at either the 3' or 5'-hydroxyl group of the sugar.

Genes annotated directly: involved in, IEA (10):
- GCK (glucokinase)
- LOC418114 (pseudouridine-5'-phosphate glycosidase-like)
- GMPR2 (guanosine monophosphate reductase 2)
- NMNAT3 (nicotinamide nucleotide adenylyltransferase 3)
- NMNAT1 (nicotinamide nucleotide adenylyltransferase 1)
- A0A8V1ACL2
- NT5C2 (5'-nucleotidase, cytosolic II)
- KHK (ketohexokinase)
- NT5DC4 (5'-nucleotidase domain containing 4)
- RBKS (ribokinase)

Further genes annotated to more specific terms (183):
ADA, DGUOK, ENPP3, MTHFD1, GUCY1B3, FAM210B, IDH1, DCK2, NME1, RAB23, TPI1, GUCY2C, HINTLA10, NMNAT2, PKLR, LOC107055115, QPRT, ADCY5, A0A8V0Z941, NMRK2, AK4, GPI, KYNU, ATP5F1AW, ATP5L,
EPHA2, LRRK2, TKT, ATP5B, IDH2, ENO3, PRPS2, ENPP1, PGK2, PFKFB2, CKB, HK2, ALDOA, GUCY1A2, NME6, OPA1, NAMPTP1, PGLS, CTNS, MT-ATP8, PRPSAP2, ADCY3, PFKP, LOC769866, NT5C1A,
ADPGK, ATP6V1B2, PARG, NNT, MDH2, PRPSAP1, PFKM, ATP1B1, GOT2, ADCY1, ADK, NUDT15, AFMID, RPEL1, ADCY6, HPRT1, ATP5D, APRTL, APRT, KMO, HK1, RPIA, GNAI3, MTNAP1, ATP5J,
AK1, ADCY2, NPPA, ATP5I, ALDOB, IMPDH2, ADSS2, PFKL, ENTPD7, XDH, H6PD, SAMHD1, EFL1, NPPC, ATP5G2, TALDO1, NADK, ALDOC, MDH1B, MT-ATP6, ATP5H, PNP, NUDT2, NPR2, AMPD2,
ATIC, ENO2, ENO4, GUCY1A3, MFN1, NME7, COX11, GOT1, PAPSS2, MYH7, GUCY2D, DCK, ADCY8, NME5, GAPDH, NADSYN1, NUDT5, ATP5J2, SARM1, RHOQ, NME8, NT5E, ALDH1L2, LOC776719, NME2,
ATP5G3, ATP5PB, ABCC6, NADK2, HAAO, RAN, GPD1L, ADSL, ATP5E, ADCY9, ADSS1, GMPS, NME3, TK2, GUCY1B4, STOML2, SHPK, GART, GARTL, HINT1, SLC25A13, PGD, ADCY7, ME1, ENTPD4,
NT5C1B, SLC25A22, IDO2, HKDC1, ATP5C1, SLC25A12, PARP1, PGAM1, GPD2, HSPA8, ATP5F1AZ, HK3, PPAT, CLPX, ATP5G1, NAPRT, AK3, NT5M, LOC431640, AK2, PDE9A, AMPD3, SLC4A7, ENO1, BPGM,
PAPSS1, ATP5O, ATP6V1A, NOCT, ASPDH, PAICS, NUDT12, AMPD1

Identifier: GO:0006163
Synonyms: purine nucleotide metabolism
Parent terms: is a nucleotide metabolic process; is a purine-containing compound metabolic process
Child terms with annotated genes: purine nucleotide biosynthetic process (103); purine nucleotide catabolic process (41); NADP+ metabolic process (21); purine ribonucleotide metabolic process (136); purine deoxyribonucleotide metabolic process (12); NAD+ metabolic process (29); cyclic purine nucleotide metabolic process (23)
